Organism: Homo sapiens
Source: Harmonizome dataset HPO Gene-Disease Associations
Set type: phenotype
Association: gene-phenotype associations by mapping disease genes to disease phenotypes
Measurement: association by data aggregation

Genes (14):
SCN1B, ADGRV1, GABRA1, SCN1A, AUH, SCN9A, MBD5, CHD2, HCN1, DYRK1A, TBC1D24, KCNQ2, CPA6, GABRG2

Set: febrile seizures
Febrile seizures are convulsions induced by a fever in infants or small children and are generally characterized by loss of consciousness and tonic-clonic movements. Most febrile seizures last a minute or two. (Human Phenotype Ontology, HP_0002373)
Link: http://compbio.charite.de/hpoweb/showterm?id=HP:0002373
